Gene set: AKAP11
Species: Homo sapiens
Database: Enrichr library BioPlex 2017
Set type: proteins that physically interact with the named protein or belong to its complex
Resource: http://bioplex.hms.harvard.edu/

Genes (18):
- DCLRE1C (DNA cross-link repair 1C)
- VAPA (VAMP associated protein A)
- VPS28 (VPS28 subunit of ESCRT-I)
- PRKAR1A (protein kinase cAMP-dependent type I regulatory subunit alpha)
- VAPB (VAMP associated protein B and C)
- PRKAR2B (protein kinase cAMP-dependent type II regulatory subunit beta)
- TRMT1 (tRNA methyltransferase 1)
- AP2M1 (adaptor related protein complex 2 subunit mu 1)
- CRAMP1 (cramped chromatin regulator 1)
- PRKACB (protein kinase cAMP-activated catalytic subunit beta)
- MLF1 (myeloid leukemia factor 1)
- ERMAP (erythroblast membrane associated protein (Scianna blood group))
- RABGGTB (Rab geranylgeranyltransferase subunit beta)
- DNA2 (DNA replication helicase/nuclease 2)
- RPL28 (ribosomal protein L28)
- ETFB (electron transfer flavoprotein subunit beta)
- TSPYL1 (TSPY like 1)
- KLHL28 (kelch like family member 28)
